# gastrocnemius (part 1 of 3)

Organism: Rattus norvegicus
Source: TISSUES (Jensen lab), experiments channel; confidence from 1 to 5
Aspect: BrendaTissueOBO

The largest and most superficial muscle of the calf of the leg arising by two heads from the condyles of the femur and attaching to a tendon that becomes part of the Achilles tendon.

Genes annotated directly (8):
- Ak6 (adenylate kinase 6): confidence 0, BodyMap | confidence 1, BodyMap
- Cox6b1 (cytochrome c oxidase subunit 6B1): confidence 3, BodyMap | confidence 2, BodyMap
- Ctnna3 (catenin alpha 3): confidence 2, BodyMap | confidence 1, BodyMap
- Mtarc2 (mitochondrial amidoxime reducing component 2): confidence 0, BodyMap | confidence 1, BodyMap
- Nup214 (nucleoporin 214): confidence 0, BodyMap | confidence 1, BodyMap
- Palm2akap2 (PALM2 and AKAP2 fusion): confidence 1, BodyMap | confidence 0, BodyMap
- Rora (RAR-related orphan receptor A): confidence 2, BodyMap | confidence 0, BodyMap
- Sh3bgr (SH3 domain binding glutamate-rich protein): confidence 1, BodyMap | confidence 3, BodyMap

Genes annotated directly: confidence 2, BodyMap (1319):
2310002L09Rikl, Aadacl2fm3, Aasdhppt, Abca8a, Abcc9, Abce1, Abcf2, Abcf3, Acaa2, Acacb, Acadl, Acads, Acadsb, Acadvl, Acat1, Acot13, Acp1, Acsl1, Acsl6, Actb, Actr10, Actr1a, Actr2, Acyp2, Adam9,
Adgrf5, Adipor1, Adipor2, Adsl, Agtpbp1, Ahsa1, Ak1, Akap1, Akap6, Akap9, Akirin2, Akr1a1, Akr1b1, Akr1c8, Akt1, Akt2, Aktip, Alb, Aldh2, Aldh6a1, Alkbh3, Alpk3, Amot, Amotl1, Anapc5,
Ankh, Ankrd2, Ankrd40, Ankrd9, Ano5, Anxa1, Anxa11, Anxa2, Anxa4, Anxa5, Anxa6, Ap2a2, Ap2m1, Apbb2, Aplp2, Apoe, Apoo, App, Aqp1, Aqp4, Arfgap2, Arih1, Arih2, Arl1, Arl6ip5,
Arpc4, Arpc5l, Arpp19, Art1, Art3, Asb12, Asb5, Asb8, Asb9, Ash1l, Asnsd1, Atad1, Atf4, Atl2, Atp1a1, Atp1b1, Atp1b3, Atp2c1, Atp5if1, Atp5mc2, Atp5mk-ps2, Atp5mpl, Atp5pf, Atp6v0b, Atp6v0d1,
Atp6v1d, Atp6v1e1, Atp6v1f, Atp6v1g1, Atp9a, Auh, Aup1, AY172581.1, AY172581.11, AY172581.14, AY172581.17, AY172581.20, AY172581.21, AY172581.23, AY172581.4, AY172581.5, AY172581.8, B2m, B3galnt2, Bag1, Bag6, Banf1, Bap1, Bckdha, Bckdhb,
Bckdk, Bhlhe40, Birc6, Bloc1s1, Bltp2, Bnip1, Bpgm, Brk1, Bsg, Btbd1, Btf3, Bzw1, Bzw2, C16h10orf71, C17h5orf24, C17h6orf62-ps1, C19h19orf53, C1r, C20h6orf89, Ca14, Cab39, Cab39l, Cacna2d1, Cacng1, Cacybp,
Calr, Calu, Cand2, Canx, Cap2, Capn2, Capn3, Caprin1, Capzb, Carnmt1, Cast, Cat, Cav3, Cavin1, Cavin4, Ccdc124, Ccdc47, Ccdc50, Ccdc91, Ccny, Cct2, Cct3, Cct4, Cct5, Cct7,
Cct8, Ccz1, Cd164, Cd1d1, Cd24, Cd34, Cd59b, Cd63, Cd74, Cd81, Cd9, Cdadc1, Cdc123, Cdc42, Cdc50a, Cdk2ap1, Cdnf, Cdv3l1, Cep19, Cfd, Cfl1, Cgrrf1, Chchd1, Chmp2a, Chmp3,
Chordc1, Chrac1, Churc1, Ciao2a, Clasp2, Clcn1, Clic4, Clic5, Clip1, Clip4, Clk1, Clpx, Cltb, Cltc, Clu, Cluh, Cmbl, Cmc2, Cnst, Coa5, Col1a1, Col6a1, Col6a2, Commd3, Cop1,
Cope, Cops2, Cops4, Cops5, Cops7a, Cops8, Cops9, Coq10a, Coq2, Coq3, Coro6, Cox16, Cox17, Cox20, Cox6a1, Cox7a2l, Cpeb4, Cpt1b, Cpt2, Crat, Crbn, Crip1, Crk, Csnk1a1, Csnk2a1,
Csnk2b, Csrp1, Csrp3, Ctbp1, Ctdsp2, Ctsa, Ctsb, Ctsc, Ctsd, Ctsh, Ctsl, Cul1, Cul3, Cul4a, Cul5, Cwc15, Cyb5a, Cystm1, D3Z8R3_RAT, D3ZGY4_RAT, D4A4W9_RAT, Dag1, Dars1, Dazap2, Dbi,
Dbndd2, Dcaf11, Dcaf6, Dcaf8, Dctn2, Dcun1d5, Ddb1, Ddit4l, Ddt, Ddx1, Ddx17, Ddx3x, Decr1, Dele1, Dennd1b, Deptor, Dhrs7c, Dlat, Dld, Dlst, Dmd, Dmpk, Dmxl1, Dnaja2, Dnaja3,
Dnaja4, Dnajb6, Dnajc15, Dnajc21, Dnajc7, Dnm1l, Dnpep, Dpp8, Drap1, Dst, Dstn, Dusp1, Dusp26, Dusp3, Dvl1, Dync1li2, Dynll1, Dynll2, Dynlrb1, Dynlt3, Dyrk1a, Dyrk1b, Dyrk2, Dysf, E2f6,
Eapp, Ech1, Eci1, Ecsit, Edf1, Eef1a1, Eef1b2, Eef1d, Eef2k, Eepd1, Egln1, Egln2, Egln3, Ehd2, Eid1, Eif1, Eif1ax, Eif2b4, Eif2s1, Eif2s2, Eif3a, Eif3b, Eif3c, Eif3d, Eif3el1,
Eif3f, Eif3g, Eif3i, Eif3j, Eif3k, Eif3l, Eif3m, Eif4a1, Eif4b, Eif4g2, Eif5, Eif5a, Elob, Elp3, Emc2, Emc7, Eml1, Ensa, ENSRNOP00000041966, Entpd4, Epas1, Epn1, Eprs1, Ergic2, Erlec1,
Esd, Esrra, Etf1, Etfb, Etfdh, Etfrf1, Faf1, Fam120a, Fam162a, Fam89b, Fau, Fbn1, Fbp2, Fbxl5, Fbxo3, Fbxo32, Fbxo40, Fbxo6, Fbxw5, Fcgrt, Fem1a, Fermt2, Fh, Fhl3, Filip1l,
Fis1, Fitm1, Fkbp1a, Fkbp4, Flii, Fmod, Fn1, Fndc5, Fnip1, Foxo4, Fry, Fsd2, Fundc2, Fxr2, Fxyd1, Fyco1, Fyttd1, G0s2, G3bp1, G3bp2, Gaa, Gabarap, Gabarapl2, Gadd45gip1, Galnt1,
Gas6, Gatad1, Gatd3a, Gbe1, Gda, Gdi2, Gfm1, Ghr, Ginm1, Glo1, Glrx3, Gmpr, Gmps, Gnai2, Gnas-2, Gnb1, Gng5, Gnpat, Golga4, Golph3, Got1, Gpam, Gpbp1, Gpc1, Gps1,
Gpt, Gpx1, Grb10, Grhpr, Grina, Grpel1, Grsf1, Gstp1, Gyg1, Gys1, H1f4, H2az1, H3f3a, H3f3b, H3f3c, H4c14, H4f16, Habp4, Hacd1, Hadh, Hadha, Hapstr1, Hba-a2, Hba1, Hbp1,
Hbs1l, Hdac2, Hdlbp, Hectd1, Herpud1, Hhatl, Hibadh, Hint1, Hint2, Hipk3, Hist2h4a, Hist2h4a-2, Hk2, Hnrnpa2b1, Hnrnpdl, Hnrnpf, Hnrnph1, Hnrnpk, Hnrnpu, Homer1, Hras, Hrc, Hsbp1, Hsd17b4, Hsdl2,
Hsp90b1, Hspa4, Hspa5, Hspa8, Hspa9, Hspb1, Hspb2, Hspb3, Hspb6, Hspb7, Hspb8, Hspd1, Hypk, Ibtk, Ide, Idh3b, Ifi27, Igfbp5, Igfbp6, Igfbp7, Il6st, Ilrun, Immt, Impdh2, Ipo13,
Ipo5, Ipo7, Isca1, Iscu, Itgb1, Itgb1bp2, Itm2a, Itm2b, Ivd, Ivns1abp, Jak1, Jph1, Jph2, Jsrp1, Jun, Kars1, Kat2b, Kcmf1, Kcnj11, Kera, Kiaa1191, Kif5b, Klf9, Klhdc2, Klhdc3,
Klhl21, Klhl24, Klhl31, Klhl33, Klhl40, Klhl9, Kpna3, Kpna4, Kpna6, Ktn1, Ky, Lactb2, Lama2, Lamb2, Lamc1, Lamp2, Lamtor1, Lamtor2, Lap3, Laptm4a, Larp1, Larp1b, Larp4b, Lars1, Ldhb,
Lgalsl, Lifr, Lin7c, Lman2, Lmcd1, Lmna, Lmod3, Lnpk, LOC100359951-2, LOC100361180, LOC102550396, LOC103690821-5, Lonp1, Lpin1, Lpl, Lrpprc, Lrrc14b, Lrrc2, Lrrc20, Lrrc39, Lrrc58, Lrrfip2, Lsm12, Lsmem1, Ltap1,
Luc7l2, Lypla1, Lyz2, M0R595_RAT, M0R6V5_RAT, Macrod1, Maf1, Mafa, Map1lc3a, Map2k1, Map2k2, Map4, Mapk1, Mapk12, Mapk14, Mapk6, Mapkapk2, Mapkapk3, Mapkapk5, Marchf2, Marchf5, Marchf6, Marchf7, Mark3, Mars1,
Masp1, Mbnl2, Mccc2, Mdm2, Mdm4, Me1, Mea1, Med13, Mef2a, Mettl21c, Mettl22, Mff, Mfge8, Mfn1, Mfn2, Mgp, Mgrn1, Mgst3, Mia2, Micos10, Micos13, Mief2, Mims1, Mknk2, Mlf2,
Mmadhc, Mmut, Morf4l2, Mpst, Mpz, Mrpl11, Mrpl12, Mrpl13, Mrpl14, Mrpl15, Mrpl16, Mrpl17, Mrpl18, Mrpl20, Mrpl23, Mrpl27, Mrpl28, Mrpl3, Mrpl33, Mrpl35, Mrpl42, Mrpl48, Mrpl51, Mrpl54, Mrpl58,
Mrps15, Mrps18a, Mrps21, Mrps28, Mrps33, Mrps7, Mrps9, Msi2, Msrb3, Mtch1, Mtdh, Mtfr1l, Mtmr2, Mtres1, Mtus1, Mtx2, Mustn1, Mxi1, Mybph, Myf6, Myh8, Myl9, Myo18a, Myo18b, Myoc,
Myom3, Mypn, Naa15, Naa50, Nampt, Nap1l4, Napa, Narf, Nbr1, Nckap1, Ncoa4, Ndfip1, Ndufa10, Ndufa13, Ndufa2, Ndufa7, Ndufa8, Ndufab1, Ndufaf8, Ndufb10, Ndufb11, Ndufb4, Ndufb6, Ndufb7, Ndufc1,
Ndufs4, Ndufs5, Ndufs7, Ndufs8, Ndufv1, Ndufv3, Nedd8, Nek7, Net1, Nexn, Nfe2l1, Nfib, Nfix, Nmrk2, Nmt1, Nnt, Nol3, Nomo1, Npm1, Nptn, Nr1d2, Nr3c1, Nr3c1-2, Nrdc, Nrep,
Nsa2, Nsfl1c, Nt5c1a, Nucks1, Nudt4, Nudt8, Nutf2, Oat, Oaz2, Ogdh, Ogt, Ola1, Opa1, Optn, Orai1, Ormdl3, Osbp, Osbpl9, Ost4, Otud4, Oxct1, P4ha1, P4hb, Pabpc4, Pacsin3,
Padi2, Pafah1b1, Paip2, Pam16, Park7, Pbxip1, Pccb, Pcm1, Pcmt1, Pcmtd1, Pcmtd2, Pcnp, Pcnx1, Pcyox1, Pcyt1a, Pde4d, Pdha1, Pdhb, Pdhx, Pdia6, Pdk2, Pdk4, Pdlim5, Pdlim7, Pdp1,
Pdpr, Pebp1, Perm1, Pfdn1, Pfdn5, Pfkfb1, Pfkfb3, Pfn1, Pgp, Phb1, Phb2, Phka1, Phkb, Phospho1, Phpt1, Phtf2, Picalm, Pigp, Pik3ip1, Pja2, Plaa, Plaat3, Plau, Plbd1, Plcl2,
Plec, Plekhb2, Plin4, Plpp3, Plpp7, Pm20d2, Pmp22, Pmpca, Pmpcb, Pnpla8, Pnrc1, Pnrc2, Poldip2, Polr2c, Polr2e, Polr2j, Polr2k, Polr3k, Popdc3, Ppa1, Ppib, Ppm1a, Ppm1b, Ppp1ca, Ppp1cc,
Ppp1r14b, Ppp1r1a, Ppp1r2, Ppp2r1a, Ppp2r3a, Ppp2r5a, Ppp2r5c, Ppp3ca, Ppp3cc, Ppp3r1, Ppp6c, Ppp6r2, Ppp6r3, Pptc7, Prdx1, Prdx2, Prdx3, Prdx5, Prelid3b, Prepl, Prkab2, Prkaca, Prkar1a, Prkar2a, Prkcq,
Prnp, Prpf19, Prpf8, Prxl2b, Psenen, Psma1, Psma2, Psma3, Psma4, Psma5, Psma6, Psmb1, Psmb2, Psmb4, Psmb5, Psmb6, Psmb7, Psmc1, Psmc2, Psmc3, Psmc4, Psmc5, Psmc6, Psmd1, Psmd11,
Psmd12, Psmd13, Psmd2, Psmd4, Psmd6, Psmd7, Psmd8, Ptcd3, Pten, Ptges3, Ptgr2, Ptma, Ptp4a1, Ptpa, Ptpn11, Puf60, Q7TQ77_RAT, Rab10, Rab11a, Rab12, Rab18, Rab1a, Rab1b, Rab28, Rab2a,
Rab5b, Rab5if, Rab6a, Rab7a, Rabgef1, Rabggtb, Rac1, Rad23a, Rad23b, Raf1, Raly, Ran, Ranbp2, Rangrf, Rap1a, Rap1b, Rars1, Rassf3, Rb1cc1, Rbbp7, Rbfox1, Rbis, Rbm24, Rbm3, Rcan1,
rCG_42402, rCG_63270, Rchy1, Rcsd1, Rdx, Reep5, Rer1, Retreg1, Rexo4, Rgs5, Rheb, Rhoa, Rhoq, Rilpl1, Rmdn1, Rmnd5a, Rn5s, Rnf10, Rnf115, Rnf130, Rnf14, Rnf146, Rnf170, Rnf7, Rnft1,
Rnh1, Rock2, Rpl11, Rpl12, Rpl13, Rpl15, Rpl17-2, Rpl22, Rpl22l1, Rpl26, Rpl27a, Rpl29, Rpl3, Rpl30, Rpl32, Rpl34, Rpl36a, Rpl36al-2, Rpl37a-ps1, Rpl37l1, Rpl38, Rpl39, Rpl3l, Rpl6, Rpl7,
Rpl9, Rplp2l2, Rpn1, Rpn2, Rps10, Rps12, Rps13, Rps15, Rps15a, Rps16, Rps17, Rps18, Rps18l1, Rps2, Rps20-ps12, Rps21-2, Rps23, Rps24, Rps25, Rps26l6, Rps27a, Rps27l, Rps28, Rps3a, Rps4x-2,
Rps6ka2, Rps7, Rragd, Rrp36, Rtn2, Rtn4, Rtraf, Rxra, Rxrg, Ryk, S100a10, S100a6, Samm50, Saraf, Sars1, Sav1, Scarb2, Schip1, Scn4a, Scn4b, Sdcbp, Sdf4, Sdhaf2, Sdr9c7, Sec13,
Sec61g, Selenok, Selenot, Sem1, Sema3c, Septin2, Septin7, Serbp1, Serinc1, Serinc3, Serpinb6a, Serpine2, Serpinf1, Serpinh1, Setd7, Sf3b1, Sgca, Sgcb, Sgcd, Sgcg, Sgta, Sh3glb1, Shisa4, Sirt2, Six1,
Slain2, Slc12a2, Slc16a1, Slc16a3, Slc25a12, Slc25a20, Slc2a4, Slc30a9, Slc37a4, Slc38a2, Slc38a4, Slc44a2, Smad3, Smarcd3, Smc6, Smdt1, Smim10l1, Smim7, Smpdl3a, Smpx, Smtnl1, Smtnl2, Smu1, Smyd1, Smyd2,
Snapin, Snrnp200, Snrpb, Snta1, Snx13, Snx5, Son, Spag9, Sparcl1, Spop, Spryd7, Sptb, Sptbn1, Srebf1, Srpra, Srsf1, Srsf2, Srsf5, Ss18l2, Sspn, Ssr3, Ssu72, St13, Stac3, Stard7,
Stat5b, Stbd1, Stim1, Stip1, Stoml2, Stradb, Sub1, Suclg1, Suclg2, Sumf2, Sumo1, Sumo2, Sumo4, Sun2, Svil, Sync, Syngr2, Synm, Synpo2, Synpo2l, Sypl1, Sypl2, Szrd1, Tacc2, Taf3,
Tagln, Tagln2, Taldo1, Taok1, Tapt1, Tardbp, Tax1bp1, Tbca, Tbx15, Tcaim, Tcea3, Tceal7, Tceal8, Tceal9, Tcp1, Tcta, Tead1, Tecr, Tef, Tex261, Tf, Tfam, Tfrc, Thbs4, Thrap3,
Timm13, Timm17a, Timm21, Timm23, Timm44, Timp2, Timp3, Tlcd4, Tln1, Tln2, Tm2d2, Tm9sf3, Tma7, Tmed10, Tmed2, Tmed7, Tmem109, Tmem126a, Tmem134, Tmem147, Tmem14c, Tmem182, Tmem256, Tmem38b, Tmem52,
Tmem59, Tmem64, Tmod1, Tmsb10, Tob1, Tomm20, Tomm22, Tomm6, Tomm7, Tp53inp2, Tpm4, Tppp3, Trak2, Trap1, Trappc13, Trim35, Trim54, Trim55, Trim63, Trim72, Trip12, Trpc4ap, Tsc22d1, Tspan13, Tspan3,
Tspan8, Tspyl1, Ttc1, Ttc33, Ttc7b, Ttl, Ttll7, Tuba8, Tubb4b, Tufm, Twf2, Txn1, Txn2, Txndc15, Txnl1, Uaca, Uba1, Uba3, Ubac1, Ubald2, Ube2d1, Ube2g1, Ube2l3, Ube2m, Ube2q2,
Ube2r2, Ube2s, Ube2v1, Ube3a, Ubl3, Ubl5, Ubr2, Ubr3, Ubr4, Ubr5, Ubxn1, Ubxn2a, Ucp3, Ufc1, Unc45b, Uqcc2, Uqcr10, Uqcrb, Uqcrq, Urgcp, Urod, Uso1, Usp13, Usp14, Usp15,
Usp19, Usp24, Usp25, Usp47, Usp7, Usp9x, Vamp3, Vamp5, Vapa, Vapb, Vcl, Vcp, Vegfa, Vezf1, Vim, Vldlr, Vps28, Vps35, Vps4a, Wac, Wdr1, Wdr26, Wdr83os, Wnk1, Wsb2,
Wwp1, Xbp1, Xirp1, Ybx1, Yeats4, Yipf7, Ythdf3, Ywhae, Ywhag, Ywhaz, Zbtb18, Zfand5, Zfand6, Zfp207, Zfp91, Znrf1, Zranb1, Zranb2, Zyg11b

Genes annotated directly: confidence 3, BodyMap (233):
Abra, Acadm, Aco2, Actn2, Actn3, Adss1, Agl, Ampd1, Ankrd23, Apobec2, Atp1a2, Atp2a2, Atp5f1a, Atp5f1b, Atp5f1e, Atp5mc1, Atp5mc3, Atp5me, Atp5mf, Atp5mg, Atp5mk, Atp5pd, Atp5po, AY172581.10, AY172581.15,
AY172581.18, AY172581.2, AY172581.22, AY172581.3, AY172581.7, Bin1, Bnip3, Ca3, Cacna1s, Calm1, Calm2, Calm3, Casq1, Ccng1, Cfl2, Chchd3, Cisd1, Cmya5, Cnbp, Col3a1, Coq8a, Coq9, Cox4i1, Cox5a, Cox5b,
Cox6a2, Cox6c, Cox7a2, Cox7c, Cox8b, Coxfa4, Cryab, Cs, Cst3, Cyc1, Cycs, D3Z874_RAT, Dcn, Ddx5, Des, Ecpas, Eef1a2, Eef1g, Eef2, Eif4a2, Eno3, Etfa, Fabp3, Fabp4, Fhl1,
Fkbp3, Flnc, Gapdh, Ghitm, Glul, Got2, Gpi, Gsn, Hadhb, Hjv, Hsp90ab1, Idh2, Idh3a, Kif1c, Klhl41, Lamp1, Ldha, Lgals1, LOC108351137, LOC499823, Map3k20, Mbnl1, Mdh1, Mdh2, Mef2c,
Mlf1, Mpc1, Mpc2, Mss51, mt-Atp6, mt-Atp8, mt-Cytb, mt-Nd1, mt-Nd2, mt-Nd3, mt-Nd4, mt-Nd4l, mt-Nd5, mt-Nd6, Mybpc2, Myh1, Myh7, Myl12a, Myl2, Myl3, Mylk2, Myom2, Myoz1, Myoz2, Ndrg2,
Ndufa11, Ndufa5, Ndufa6, Ndufb2, Ndufb3, Ndufb5, Ndufb8, Ndufb9, Ndufc2, Ndufs1, Ndufs2, Ndufs3, Ndufv2, Neb, Nipsnap2, Nme2, Nrap, Oaz1, Pde4dip, Pdlim3, Pgam2, Pgm1, Phkg1, Phyh, Pink1,
Pkia, Pkm, Pkml1, Ppp1cb, Ppp1r27, Ppp1r3c, Prkaa2, Psap, Ptp4a2, Ptp4a3, Pvalb, Pygm, Rabep2, RGD1565323, Rn18s, Rpl13a, Rpl14, Rpl18, Rpl18a, Rpl19, Rpl21, Rpl23, Rpl24, Rpl27, Rpl35,
Rpl4, Rpl41, Rpl5, Rplp0, Rplp1, Rps11, Rps14, Rps27, Rps29, Rps3, Rps5, Rpsa, Ryr1, Sar1b, Scn1b, Sdha, Sdhb, Sdhc, Sdhd, Serf2, Skp1, Slc25a11, Slc25a3, Slc25a4, Sod1,
Sod2, Sparc, Sqstm1, Srl, Sucla2, Tmem38a, Tmod4, Tmsb4x, Tnnc1, Tnni1, Tnni2, Tnnt1, Tpm1, Tpm2, Tpm3, Tpt1, Trdn, Ttn, Tuba4a, Txnip, Uba52, Ube2d3, Ugp2, Uqcr11, Uqcrc1,
Uqcrc2, Uqcrfs1, Uqcrh, Vdac1, Vdac2, Vdac3, Xirp2, Ybx3

Genes annotated directly: confidence 1, BodyMap (5389):
Scx, Acbd4, Mfsd1, Prkch, Mnat1, Pcolce2, Anapc2, Myh14, Rpa3, Arrdc3, Ythdf2, Rc3h2, Rabggta, Arl6ip4, Nlk, Cnot11, Ushbp1, Ssb, Lactb, Apeh, Cdc27, Wdr47, Emg1, Mtmr12, Crebbp,
Arl15, Mrps23, Tgfbr3, Mapk1ip1l, Jtb, Gng10, Spopl, Ada, Dstyk, Rit1, Fam204a, Slc39a14, Yars2, Cmss1, Tmem176b, Slc4a7, Lrif1, Casp12, Fndc3b, Thap3, Zfp330, Npm3, Tomm34, Mical2, Med23,
Nkiras1, Bmpr2, Sdr39u1, Tubg1, Vps4b, Gbf1, Mtmr4, Zfp606, Efl1, Rpl17-ps16, Mob4, Timmdc1, Slu7, Tkt, Snrnp25, Pon2, Usp38, Sgsm3, Xpo1, Arfrp1, Itgav, Frg1, Ppm1k, Hdac3, Cemip2,
Mcrip2, Nfkbib, Fktn, Ercc3, Trnt1, Ciao1, Amigo1, Ash2l, Slc37a3, Lcmt1, Akirin1, Nupr2, Ywhab, Gid4, Zfp236, Atl3, Ube2e3, Sf3b6, Tbl1xr1, Rcor1, Nedd1, Ptcd2, Clybl, Hoxd8, Kifbp,
Grpel2, Htra3, Mbtd1, Alg2, Snx25, Smchd1, Tek, Kdm1b, Thada, Dennd10, Gpr107, Ttc38, Mphosph10, Nprl2, Bmp2k, Wdr36, Bbx, Pms2, Pdcl3, Arhgef37, Brwd1, Slc9a2, Trmu, Prmt1, Ifngr1,
Shisa2, Rps6ka3, Dctn3, Atp8b2, Ap1s2, Dnajc2, Ikbip, Tssc4, Chrnb1, Dnajc13, Ago3, Ltbp1, Ice1, Btaf1, Tnfsf10, Tsen15, Josd2, Macf1, Asrgl1, Plekhm2, Fam114a1, Cbx6, Zfp266, Plvap, Epb41l5,
Atg3, Aurkb, Ap4e1, Gpr155, Osbpl8, Keap1, Fam135a, Zbtb7a, Coq7, Ano6, Acp6, Lyve1, Tiprl, Zfp157, Borcs8, Wasl, Rcc1l, Eln, Camsap2, Mlst8, Adam19, Celf1, Pfdn4, Art5, Rasgrp3,
Ptges3l, Faf2, Spred1, Efna1, Ltbp3, Mbtps1, Usp20, Azin1, Ccdc181, Slc25a46, Zfp709, Ssbp1, Dhx32, Relch, Inppl1, Nck2, Chrnd, B3galnt1, Itgb6, Ppp2r5b, N4bp2l2, Rps6, Kdm5a, Psmb10, Ppip5k2,
Ntpcr, Fkbp2, Atosb, Dmap1, Srek1, Ccdc88a, Upf3b, Ap1ar, Uqcc1, Nfic, Yap1, Carns1, Rab22a, Slc41a3, Fxyd6, Utrn, Svep1, Safb, Slfn5, Cxxc1, Ddrgk1, Cisd3, Nxpe1, Psmg1, Blzf1,
Lrp10, Mfsd11, Ltbp4, Btbd7, Snx15, Entpd2, Lzic, Nfkbia, Cap1, Aasdh, Ppp1r37, Mrpl39, Kptn, Wdr11, Retreg3, Fmo2, Ruvbl2, Clec14a, Aamdc, Mtss1, Golga1, Bud31, Acaca, Fkbp15, Dnajb5,
Tp53bp1, Taf12, Tmem250, Colgalt1, Eif4a3, Alkbh8, Eloa, Tpd52l1, Plod3, Map2k4, Tulp4, Cdkn2aip, Bacc1, Rasa4, Tyw5, RT1-T24-4, Nipal2, Lta4h, Rbl2, Dusp7, Gna12, Rnf220, Imp4, Styx, Ell,
Appbp2, Rps6kc1, Syap1, Leprotl1, Asb3, Phf5a, Bub3, Abhd11, Khdc4, Nprl3, Zfp729, Atp6ap2, Ercc5, Zfp692, Srpx, Slc71a2, Hddc3, Cd99, Ankzf1, Tmem120a, Rnf103, Dhrs7, Fam76a, Atpaf1, Alyref,
Nifk, Mix23, Mfap3l, Klhl13, Rbm5, Dnmt3a, Ube2d2, Col5a1, Mapk9, Traf3, Fasn, Slc31a1, Recql, Bcs1l, Atp9b, Nrbf2, Snx2, Tbc1d4, Tspan6, Patj, Slc9a8, Tubgcp2, Mapk8, Hsd3b7, Cebpg,
Bola3, Glod4, Tank, Nmnat3, Pea15, Nceh1, Lsm5, Cdk10, Wdfy1, Fbxo28, Dnase2, Irf2bp2, Ubap1, Clstn1, Hist1h2bc, Specc1l, Hnrnpr, Nr2c1, Snrnp35, Zbtb8os, Med7, Sepsecs, Rhobtb1, Tmem117, Sh3gl1,
Arl2, Pla2g6, Mib1, Nfu1, Snapc1, M0RAE2_RAT, Drosha, Josd1, Pum1, Gipc1, Pstk, Taf5, Slc12a4, Nf2, Itfg1, Emcn, Hsd11b1, Apol9a, Sox6, Efhd2, Ypel5, Thoc3, Zfp148, Mpdz, Dnajb12,
Prkd3, Fbxw11, Slc3a1, Btn2a2, Cds2, Gadd45a, Rictor, Macroh2a1, Sphk2, Vps37a, Sppl3, Zfp77, Timp4, C1galt1, Taf6, Mrps5, Atp6v0a1, Plod2, Atp6v1a, Lcp1, Vps52, Ppp2r3c, Lyrm9, Pstpip2, Mrps17,
Efemp1, B4galt6, Pitrm1, Sik2, Nop16, Exosc9, Uba5, Rbm39, Pold4, Ddx19a, Ighmbp2, Tasor, Ctr9, Psmf1, Arl6ip1, Gfod1, Prelp, Snx1, Ppp1r15b, Map3k7cl, Gripap1, Kifap3, Ptprd, Nob1, Tatdn2,
Rras2, Zc3h6, Dad1, Smg5, Tatdn1, Hoxc11, Fbln1, Abhd17a, Adamts10, Irf2bpl, Alkbh7, Smarce1, Gtf2f2, Agrn, Sh2b1, F1LTD4_RAT, Cnnm3, Ints11, F13a1, Plat, Nkiras2, Tmem263, Ptpn1, Ilf3, Traf6,
Snrnp40, Fcho2, RT1-Da, Ppp4r1, Cxhxorf38, Kif2a, Ppp6r1, Ppm1g, 9330159F19Rikl, Pole4, Parva, Kras, Ptpn14, Rabac1, Letm1, Mospd1, Plrg1, Rn50_14_0846.1, Arpp21, Arhgap44, Tbc1d15, Sf3b2, Rnf138, Ube3b, Nudt7,
Ehmt2, Clptm1l, Wdr6, Sptlc1, Fam177a1, Cnbd2, Gnl3l, Ndufa12, Snx14, Pphln1, Tnpo3, Hmga1, Btg1, Mettl14, Impa1, Epc2, Tlk2, Ubxn6, Jagn1, Dync1h1, Kxd1, Pdcd10, Dpf3, Tmed5, Dgkz,
Mat2b, Taf1d, Slc20a1, Cfap20, Smap2, Wrnip1, Rere, Ptges2, Mrpl10, Aga, Asb18, Cnot4, Arhgap12, Snrpb2, Kank3, Emc8, Rn50_1_1359.1, AY172581.13, Inpp4b, Hspg2, Pan3, Ints7, Ccdc97, Hnrnpll, Amd1,
Shroom4, Pcsk7, F1MA00_RAT, Ttc7a, Bcl7b, Mtor, Pigk, Scand1, Lynx1, Rapgef2, Sh3bgrl, Tent4a, Cd2ap, Vgll2, Mrpl43, Gtf2h2, Lama4, Klhl7, Wsb1, Fgf1, Mcam, Ern1, Ppp1r15a, Emc10, Ephx2,
Rev3l, Atf5, Wars1, Foxn2, Tmlhe, Garin5a, Gpr146, Fbxo11, Smim13, Oga, Ahi1, Txndc17, Arf5, Cdkal1, Brpf1, Elavl1, Tmpo, Ints3, Rnaseh2b, Nabp2, Map1b, Blcap, Tbc1d10b, Cdk7, Arhgef25,
Xrcc6, Tfpi, Sec22a, Ngrn, Usp45, Akt3, Sgk1, Avpi1, Rsbn1l, Pias2, Fkbp9, Arfgap3, Khsrp, B4galt7, Ark2n, Ddx46, Ankrd10, Tmem184c, Prkce, Polb, Fn3krp, Klhl23, Mink1, Micu3, Peak1,
Zbtb47, Rsf1, Uvrag, Slc45a4, Fus, Ddx49, Lipa, Cul2, Arhgef10l, Zxdc, Acly, Itpkb, Pigt, Elof1, Higd1a, Gpr108, Ncbp1, Tbc1d22al, Ufsp1, Kcnj8, Tmem11, Ptprk, Lpgat1, Fam168a, Hlcs,
Tmem204, Wars2, Irf2bp1, Zmym1, Wdr7, Ess2, S100b, Pxdc1, Gfer, M0R9G9_RAT, Cd44, Celf2, Rtcb, Meox2, Tp53rka, Thrsp, Azi2, Chd1, Hivep2, Mllt3, Stat2, Qsox1, Ldlr, Ube2v2, Terf1,
Dut, Zfp1, Ube2g2, Kdm8, Ogn, Nisch, Zfp35, Pdgfrb, Alg6, Ddhd2, Arhgap18, L3mbtl2, S1pr1, Wdr44, Zfp292, Zfyve9, Pspc1, Cldn12, Map1a, Atg4c, Zc3hc1, Nsmce4a, Mon1a, Hmgcl, Tfcp2,
Nr1h2, Rrp12, Akap8l, Klhl28, Ccnl2, Angpt1, Nup98, Tmco1, Txndc5, Npc1, Sil1, Pltp, Shprh, Cad, Itpa, Zmym5, Frmd4b, Cnep1r1, Ifngr2, Anapc4, Kif16b, Nenf, Pkdcc, Gpatch2l, Cyyr1,
Riok2, Nudt2, Aatf, Jarid2, Atg16l1, Ostf1, Ccl24, Bola2, Fbln5, Neu3, Mkrn1, D3ZWF4_RAT, Hdac9, Fam174a, Cbr4, Vamp2, Sde2, Vps45, Wdtc1, Fzd7, Atrn, Vwa1, Rabep1, Ip6k2, Stard9,
Chic2, Mien1, Sart1, Tsc22d2, Yipf6, Itga7, Plaat1, Plscr4, Ppp1r11, Igf1, Ndrg1, Rpusd4, Echdc1, Orc3, Flcn, Slc35f5, Cnp, Echdc2, Tp53i3, Naca, Tmem106b, Hint3, Galnt2, Usp48, Cript,
Deaf1, Thra, Smim11, Dcun1d3, Adamtsl4, Cog1, Metap1, Cbfb, Ptpmt1, Aig1, Gprasp1, C15h14orf119, Pex2, Prcp, Smc3, Tmem245, Ripk2, Mrm3, LOC100912030, Ttc27, Mon2, Vasp, Utp25, Ncoa6, Abcb6,
Coro1b, Antkmt, Zup1, Nbn, Cpsf1, Phf20l1-2, Fmo1, Kctd9, Pold2, Rgs2, Rnf213, Cnot8, S100a11, Riok1, Lsm4, Ube3c, Dcaf4, Scara5, Akap11, F3, Dhrs4, Vps13a, Rmc1, Wdr75, Slc35b4,
Pros1, Snrpe, Slc38a3, Pip5k1a, Arpc1a, Nle1, Dmac1, Srp14, Csad, Dock7, Eif6, Pi4kb, Tbc1d8, Pcif1, Il4r, Klf4, Tcf20, C5h1orf174, Gpx8, Senp7, Phyhd1, Phc1, Serinc2, Elp4-ps1, Rsbn1,
Nop53, Tbc1d14, Prpf3, Slc25a28, Cand1, Adhfe1, H3c1-2, Gpm6b, Dtnbp1, Lvrn, Acot7, Prune1, Gpc4, Ccdc86, Arel1, Abca5, Atg101, Hspa14, Shmt1, Itga11, Pdcd7, Nectin3, Plpbp, Ccdc3, Trio,
Crppa, Znfx1, Grcc10, Msantd4, Afg2a, Cenpc, Ccl21, Kat7, Plcb3, Arb2a, Myl4, Wdsub1, Fcna, Wrn, Fam193b, Sp4, Slc16a10, Psme3, Siral1, Arhgef3, Qser1, Ankrd13a, Sms, Zfp212, Pex39,
Map2k7, Zfp771, Dgka, Mmp14, Supt4h1, Casd1, Tle1, Ccndbp1, Nop10, Utp4, Polr3h, Tst, Actr1b, Luc7l1, Zfp146, Dennd4c, Tnrc6a, Thap4, Nsun2, Trafd1, Usf3, Pabpn1, Thbd, Gatb, Pik3ap1,
Naxe, Ap1m1, Nup43, Tm6sf1, Fam98a, Tmem203, Med21, M0R8A4_RAT, Cbx5, Cdk17, Aftph, Pigu, Angptl1, Fubp3, Col11a1, Thumpd3, Tnip1, Dazap1, Wdr45, Srsf7, Xtbd1, St8sia5, Zfp950, Gtf2h3, Ctsf,
Mob1b, Tmem50a, Bloc1s5, Rbm18, Tubgcp5, Ubac2, Ikbkb, Crem, Pgm2, Sfrp5, Sco1, Tgfb3, Fbxw4, Pja1, Wdr37, Gemin2, Dip2c, Os9, Pdcd4, Maea, Sptlc2, Dhx36, Numb, Poll, Gtf3a,
Sh2b3, Clta, Ccdc43, Tgs1, Anapc11, Zfyve1, Cse1l, Api5, Golga5, Ints12, Tmub2, Sdad1, Sys1, Zfp110, Zdhhc6, Nars2, Nipa2, Imp3, Nbas, Pex3, Ube2h, Plcd4, Kbtbd4, Slc25a23, Tcf25,
Ell2, Iba57, Cnppd1, Nasp, Prpf4, Akr1b15, Prx, Scfd1, Tgfbr1, Vma22, Hp1bp3, Stx16, Arl2bp, Pcyt2, Phactr2, Wipi2, Fam185a, Ate1, Atf2, Col22a1, Dcaf7, Strbp, Utp18, Il15, Tpd52,
Tars1, Slc39a7, Wnt16, Ccn3, Chd9, Col4a1, Commd9, Gatc, Anp32b, Slc12a6, Tmem185b, Gzf1, Osbpl6, Ccn2, Copg2, Slc30a1, Atxn2, Pik3r2, Smc5, Snrpg, Nup133, Cdc42ep2, Pi16, Itga4, Mtfmt,
Csf1r, Cxcl14, Actr6, Galnt5, Ubfd1, Slc2a8, Cfap97, Ranbp3, Tp53i13, Mgll, Bloc1s6, Slc8a3, Mrc1, Rfng, Casc3, Afg3l2, Trappc1, Cmpk1, Mrps31, Lemd3, Hipk1, Pofut1, Chp1, Lsm3, Pdgfa,
C11h22orf39, Vcpip1, Lysmd3, Gtf3c6, Mrpl52, Lin54, Cdc37, Map3k2, Spen, Pqbp1, Mon1b, Sec61a1, Ube2e1, Nmi, Abcb4, Cirsr, Ufsp2, Nbl1, C1h9orf85, Mllt10, Polr2g, Casq2, Evi5, Ublcp1, Rab9a,
Elovl5, Actr3, Zfp277, Amz2, Fam193a, Ist1, Slc8a1, Zc3h15, Cdk9, Nme7, Aimp1, Gfpt2, Usp8, Elmo2, Phax, Snap23, Cstpp1, Laptm4b, Pcolce, Arsk, Nup153, Mrto4, Eif1a, Tmem208, Akr1e2,
Thbs2, Dpm1, Cdk20, Trdmt1, Orc5, Zcrb1, Ppm1l, Psmd3, Podxl2, Cnot1, Heg1, Tnfaip3, Utp3, Nup188, Ptbp1, Abcf1, Akr1c14, Triap1, Agpat5, Kdelr1, Rgmb, Rhoj, Cspg4, Ckb, Ccdc28b,
Oxa1l, Atp13a1, Ssr1, Zwint, M0R6W5_RAT, Vmac, Qng1, Ap1b1, Dars2, Map3k5, Timm10b, Cenpv, Rapgef6, Nkapd1, Ppp2r5d, Romo1, Pum2, Dok7, Pcna, Rhobtb3, Srf, Polr3c, Mapk1ip1, Uba6, Nup160,
Eci2, Stxbp4, Plekhf2, F11r, Sec63, Ap2s1, Slc25a34, Gorasp1, Ccnl1, Emc3, Nrde2, Dap3, Rtn3, Slco3a1, Strada, Usp5, Dhrsx, Ddah2, Stk38l, Armc10, Zfp566, Pkn2, Banp, Map4k3, Pip4p2,
Mtpn, Polr3f, Pigx, Ranbp10, Tm7sf3, Ik, Plk2, Sptan1, Rbm14, Cdk4, Adnp, Nod1, Rai14, Smarcc1, Prkcsh, Myh6, Chchd5, Noc3l, Cyth2, Stim2, Klhl12, Tmem63b, F1M711_RAT, Sdc4, Dffa,
Ackr3, Mrpl47, Polr2a, Snf8, Dnajc1, Fryl, Nudt12, Acss2, Lmo4, M0R3M2_RAT, Cbl, Nucb2, RT1-Bb, Msmo1, Smim14, Bles03, Adprh, Fem1c, Poglut2, Rai2, Klc1, Gna11, Samtor, Ilk, Npepl1,
Asf1a, Dpp9, Tvp23b, Rras, Mfap3, Tcerg1, Twf1, Rab11b, Timm22, Mrpl40, Epb41, Mib2, Rab11fip3, Ints8, Rps19, Tmem126b, Mospd2, Tmem87a, Med1, Capza1, Mef2d, Dnajc28, Yars1, D4A7B1_RAT, Uqcc6,
Mydgf, Wdr13, Rtn4ip1, Aurka, Cdc14a, Elovl1, Hp, Agbl1, Rptor, Gulp1, Ppan, Exoc1, Zfp354a, Higd2a, Kat14, Usp33, Zfyve21, Gclm, Xpot, Tmem116, A0A096MK99_RAT, Scap, Zfp955a, Alg14, Pdcd2l,
Sult1a1, Styxl2, Usp39, P2rx6, Frem2, Hdhd2, Rabl6, Fam20b, Aldh1a1, Rnf2, Psme3ip1, Bcl7c, D4A4D6_RAT, Afg3l1, Fkbp10, Mtf2, Scd, Nr2f6, Hcfc1r1, Txlng, Clcc1, Slc25a19, Hmgcs1, Wls, Cxadr,
Lims1, Slc25a33, Tbc1d23, Tgfbi, Map1lc3b, Snx29, Dedd, Khdrbs1, Smarcal1, Zfp598, Ufd1, Nufip2, Tmem242, Ifi30, Esyt2, Git2, Lgals3, Exoc3, Osmr, Ifnar2, Exoc4, Mtfr1, Dapk3, Ifitm10, Tmem167a,
Taf7, Ptbp3, Sec61b, Nelfa, Mcmbp, Bltp3a, Sgpl1, Nip7, Il12rb2, P2ry1, Zfp868, Relt, Igbp1, Ccl6, Cpxm2, Exoc6, Cnpy4, Fam13a, Slc35c2, Mrpl21, Blvra, Aamp, Sipa1, Cct6a, Cyb5r1,
Arhgef11, C1qa, Utp23, Sdf2, Cdc37l1, Fbxo30, Bak1, Gosr2, Depp1, Mthfd1, Dhps, Cerk, Cbx3, Rpl7l1, Pitpna, Txndc12, Hmgb1-2, Cdc42ep4, Tmem135, Abtb1, Ptgr3, Cutc, Jup, Hycc1, Bach1,
Mterf2, Tbc1d10a, Ppme1, Septin11, Gmcl1, Pdf, Sra1, Mrpl55, Midn, Klc2, Tbc1d5, Nktr, Pcbp2, Nol9, Pcf11, Secisbp2l, Osbpl5, C4h2orf42, Rpl8-ps7, Pcnt, Pnisr, Sftpc, Tmem183a, Mrps24, Rpe,
Ahdc1, Hirip3, Trappc2b, Nme6, Zpr1, Dtx3, Mmachc, Zfp142, Chac1, Mcu, Pln, Slc29a1, Inpp5a, Get1, Gpat3, Nol7, Chd4, Arsb, Fam220a, Mms19, Peg3, Nfyc, Rbm20, Metap2, Sap30l,
Phip, Chd2, Htt, Txlna, Mrps10, Camk2d, Pms1, Ttr, Hnrnpab, Thyn1, C10h5orf15, Borcs7, Mbd3, Lypla2, Cpt1a, Tdp2, Slc43a1, Yae1, Angptl7, Exosc2, Zfp644, Adcy2, Blmh, Fam168b, Itga6,
Txnrd1, Bivm, Cep85, Zc3h12c, LOC100360087, Eif4h, Acox3, Ece1, Wtap, Yy1, Atg9a, Psmb6l1, Pinx1, Cpq, Ap3b1, Jam2, Snapc5, Cmas, Snu13, Msh6, Iars1, Sidt2, Cdk5rap3, Pknox1, Xrcc5,
Pno1, Tstd2, Ero1a, Serinc5, Gdf1, Reep3, Stam2, Rbpj, Casp2, Gtpbp10, Zftraf1, Aven, Smg6, Tmem41a, Hyou1, Tspan7, Vps54, Sympk, Lztfl1, Ric8b, RT1-Db1, Parp6, Trir, Sdc2, Q7TPL0_RAT,
Meaf6, Obsl1, Nfil3, Acad9, Casp8ap2, Mtrfr, Parp2, Prrc2a, Nqo2, Dek, Ipp, Zdhhc5, Ranbp9, ENSRNOP00000053070, Smndc1, Setx, Tppp2, Nfkb2, Zswim4, LOC103694506, Tnpo1, Rest, Pik3c2a, Pip4k2b, Rbm38,
Lgals8, Ints9, Spns1, Ambra1, Erp29, Mmp2, Smcr8, Hipk2, Xrn1, Zfat, Wfdc1, Abhd2, Arf4, Zcchc2, Rrp15, Paf1, Pcid2, Srp54a, Zfp410, Gnl2, Nme1, Tmem186, Gatad2b, C1s, Jund,
Mtmr9, P4ha2, Exd2, Ltbr, Prr32, Pank2, Tsfm, Kcnn3, Icam2, Gpr180, Gtf3c1, Abi2, Rgma, Ccdc127, Supt16h, Hmbox1, Pwwp2b, Acss3, Spon2, Dkk4, Fto, Usp10, Acvrl1, Slc25a38, Lig4,
Iftap, Dcps, Pcgf5, Xpc, Ralgapb, Rogdi, Rtel1, Gars1, Isoc2a, Tstd3, Flrt1, Golga2, Msl2, Edrf1, Actg1, Zfp874b, Tm9sf2, Zfp516, Clasp1, Sgf29, Nolc1, Naa38, Mbd5, Rrm2b, Necap1,
Nvl, Pbrm1, Cacnb1, Ociad1, Slc7a6os, Poglut3, Trmt6, Galnt18, Rbms3, Slc25a42, Dolk, Ssc4d, Siah2, Pdia4, Dctn6, Mbp, Cpeb3, Stx8, Lpp, Edc3, Kdm4b, Eya1, Ddx27, Zc3h14, Tmem80,
Actc1, Arhgef10, Susd6, Rhbdd3, Rnf214, Ift20, Klf3, Ifnar1, Mapk8ip3, Lrba, Katna1, Atxn1l, Ap3s2, Cstf2t, Rpusd3, Scmh1, Foxo3, Ostc, LOC108349606, Gcc2, Cpd, Mecr, Abhd8, Qrich1, Sri,
Ap5m1, Slc7a2, Cyb5r2, Polr3e, Zfp120, Smarcd2, Pde6d, Thap11, Hmg20b, Rala, Apbb1, Ube2k, Lias, Snx4, Prkab1, Slc30a4, Xdh, Farsb, Fxyd2, Vsir, Ppt1, Degs1, Msmp, Vat1, Zfp637,
Vps13d, Sf3a3, Bbs4, Med17, Tor2a, Mk1, Snrpa1, Ppat, Sec31b, Copz1, Mrps35, Hoxc10, Trim32, Bace1, Rnf41, M0RAW8_RAT, Jcad, Cfap298, R3hdm2, Ep400, Ube2i, Chrdl1, Naxd, Gramd2b, Trappc2,
Ddx21, Fahd1, Mocs1, Antxr2, Det1, C1h19orf47, Zfp24, Pfdn6, Eif1b, Dusp16, Nup58, Etaa1, F8a1, Atxn7, Pde7a, Osgin2, Cox18, Rnmt, Hsd17b12, Kcnq5, Kat6b, Ercc1, Pibf1, Agk, Ipo4,
Gucy1a1, Msn, Trib1, Hdhd5, Mtg1, Samd8, Actr8, Bcas2, Uspl1, Emp3, Pus1, Dcph1, Usf1, R3hdm1, Zmym4, Arhgap29, Rnf121, Ei24, Kif21a, Rraga, Arpc5, Mest, Rreb1, Rgcc, Apip,
Ccs, Dmwd, Mrpl19, Senp6, Manbal, Cntf, Amacr, Prpsap2, Bbs9, S100a16, Exosc5, Myl12b, Nudt18, Itgbl1, Gng12, Nup54, Btrc, Cdc16, Mrpl2, Ppargc1b, Scn7a, Pkig, Mtmr3, Senp8, Mtr,
Ubl7, Zfp654, Lsm1, Papss1, Zfp407, Bpnt2, Elk4, Srp72, Atxn3, Aip, Mb21d2, Dnttip2, Rsu1, Rrp9, Flywch1, Fads6, Nr4a1, Nuak1, Letmd1, Cyp51, Aco1, Mfsd8, Fnbp4, Nabp1, Parp9,
Uck2, Ptdss2, Fam76b, RT1-S3, Cdk19, Cstf1, Zfp445, Rpp30, Phrf1, Ccdc9, Rrm1, Nom1, Top1, Sft2d2, Stat3, Ostm1, Parp14, Kcnma1, Thnsl2, Prdx4, Cog8, Uevld, Ppa2, Abcd3, Herpud2,
Senp2, Ccdc57, Gas1, Scaper, Tarbp2, Yipf2, Cmtm6, Rbms1, Med28, Nek4, Rfc1, Tmem131l, Gopc, Naa16, Ggcx, Gpaa1, Hspa1l, Kalrn, Brd9, Cops6, Arfgef2, Max, Znrf2, Slc25a15, Spg21,
Vezt, Arhgap21, Tmem140, Paip2b, Ptpn4, Arl14ep, Glrx2, Cyth1, Ddx47, Slc25a26, Exosc4, Brd8, Dnajc11, Itgb4, Maged2, Zgpat, Aph1a, Thop1, Lix1l, Ccdc6, Gsto1, Mtpap, Camk2a, Sbk2, Ap3s1,
Wdr12, Cd302, Fut8, Myot, Prpf40a, Clec11a, Gtpbp2, Hes1, C2cd2, Ncbp2, Parl, Vps51, Ippk, Fbxw8, Fez2, Fam91a1, Cmc1, Cabcoco1, Rfk, Iffo1, Eif4g3, Acy1, Topors, Rnf20, Tmod2,
Tle4, Rtf2, Tns3, Mief1, Mtmr6, C13h1orf115, Pik3r1, Ndufaf6, Yipf4, Rfxank, Map7d1, Crispld2, Ipo11, Golph3l, Vta1, Uckl1, Ccdc90b, Ssr2, Ldlrap1, Rnpc3, Sf1, Nqo1, Nras, Zbtb7b, Jam3,
Ckmt1, Rasip1, Chfr, Ino80, Mvb12a, Pex14, Dnajb4, Mcf2l, Ccdc136, Utp20, Taf2, Csnk1g3, C1qc, 2510039O18Rikl, Pnkd, Clns1a, Cdan1, Hmg20a, Camta2, Rnf145, Rasal2, Ankrd17, Rn50_X_0746.3, Sap30, AY172581.6

Identifier: BTO:0000506
Parent terms: is a leg muscle; part of leg
